Gene set: abnormal nucleotide metabolism
Species: Mus musculus (genes given as human orthologs)
Database: Harmonizome dataset MPO Gene-Phenotype Associations
Description: any anomaly in the chemical reactions and pathways involving a nucleotide, including metabolic, catabolic and biosynthetic processes (Mammalian Phenotype Ontology, MP_0003806)
Link: http://www.informatics.jax.org/searches/Phat.cgi?id=MP:0003806
Set type: phenotype
Association: gene-phenotype associations from phenotyping studies of knockout mice
Measurement: association by various assays depending on phenotype

Genes (12):
ADA TYMP AK1 UPP1 VPS54 TALDO1 MTHFD1 ADK TPMT NQO1 OTC AMPD3
